GO term: regulation of circadian sleep/wake cycle, sleep
Species: Sus scrofa
Database: Gene Ontology annotations
Description: Any process that modulates the frequency, rate or extent of sleep; a readily reversible state of reduced awareness and metabolic activity that occurs periodically in many animals.
Identifier: GO:0045187
Synonyms: regulation of sleep
Parent terms: is a regulation of circadian sleep/wake cycle
Regulates: regulates circadian sleep/wake cycle, sleep
Child terms with annotated genes: regulation of circadian sleep/wake cycle, REM sleep (1); negative regulation of circadian sleep/wake cycle, sleep (1); regulation of circadian sleep/wake cycle, non-REM sleep (1); positive regulation of circadian sleep/wake cycle, sleep (1)
Aspect: biological process
Evidence codes: IEA electronic annotation; ISS sequence or structural similarity

Genes annotated directly (3):
- ADRB1 (adrenoceptor beta 1): involved in, IEA; ISS
- PTGDS (prostaglandin D2 synthase): involved in, ISS
- FXR1 (FMR1 autosomal homolog 1): involved in, IEA

Further genes annotated to more specific terms (1):
GHRL
